Organism: Mus musculus
Source: Mouse Genome Informatics, Mammalian Phenotype annotations of single-gene genotypes

Genes whose perturbation gives this phenotype (1):
- Fgf10 (fibroblast growth factor 10): Fgf10<tm1Ska>/Fgf10<tm1Ska> PMID:15973734

Phenotype: decreased trachea gland number
fewer than normal numbers of the tubuloacinar seromucous glands which are principally located in the submucosa of the trachea, open into the tracheal lumen through short ducts, and secrete mucus, lysozyme, defensins, and other agents that help protect the lungs from particles and infectious agents; in the mouse, they are restricted to the upper trachea, more specifically to the regions between the first few cartilage rings, with the precise distribution depending on genetic background
Identifier: MP:0013495
Synonyms: decreased glandula trachealis number; decreased glandulae tracheales number; decreased trachea submucosal gland number; decreased tracheal gland number; reduced glandula trachealis number; reduced glandulae tracheales number
Parent terms: is a abnormal trachea gland morphology
